microRNA set: GO0043229 intracellular organelle
Species: Rattus norvegicus
Database: miEAA, miRWalk GO mature

microRNAs (12):
rno-miR-128-3p, rno-miR-146a-5p, rno-miR-24-3p, rno-miR-290, rno-miR-298-5p, rno-miR-29a-3p, rno-miR-29b-3p, rno-miR-29c-3p, rno-miR-30a-5p, rno-miR-327, rno-miR-497-5p, rno-miR-7a-5p
